Organism: Homo sapiens
Source: Gene Ontology annotations
Aspect: biological process
Evidence codes: ISS sequence or structural similarity

Genes annotated directly (1):
- ACADL (acyl-CoA dehydrogenase long chain): involved in, ISS

GO term: carnitine catabolic process
The chemical reactions and pathways resulting in the breakdown of carnitine (hydroxy-trimethyl aminobutyric acid), a compound that participates in the transfer of acyl groups across the inner mitochondrial membrane.
Identifier: GO:0042413
Synonyms: carnitine breakdown; carnitine catabolism; carnitine degradation; vitamin Bt catabolic process; vitamin Bt catabolism
Parent terms: is a amino-acid betaine catabolic process; is a carnitine metabolic process
